# Extraembryonic endoderm-like cell, Embryo

Organism: Mus musculus
Source: CellMarker 2.0
Tissue: Embryo
Condition: normal

Marker genes (4):
- Cdx2 (caudal type homeobox 2): experiment (PMID 34916498)
- Elf5 (E74-like factor 5): experiment (PMID 34916498)
- Eomes (eomesodermin): experiment (PMID 34916498)
- Tfap2c (transcription factor AP-2, gamma): experiment (PMID 34916498)

Papers: Induction of Rosette-to-Lumen stage embryoids using reprogramming paradigms in ESCs. Nature communications 2021 (PMID 34916498)
